Organism: Drosophila melanogaster
Source: FlyBase gene groups

Members (2):
- Gycalpha99B (Guanylyl cyclase alpha-subunit at 99B)
- Gycbeta100B (Guanylyl cyclase beta-subunit at 100B)

Gene group: Soluble guanylate cyclases (SGC)
Identifier: FBgg0000516
Parent terms: subgroup of Guanylate cyclases (GC)
